EPHA2 forward signaling
Rattus norvegicus, NCI-Nature Pathway Interaction Database, Enrichment Map gene sets

Note: members projected from human orthologs

Genes (18):
Pik3r1, Ptk2, Cbl, Efna1, Epha2, Src, Acp1, Tiam1, Inppl1, Grb2, Vav3, Bcar1, Rac1, Arhgap35, Shc1, Pak1, Vav2, Rhoa
